Disease: primary ciliary dyskinesia 10
Species: Rattus norvegicus
Database: Rat Genome Database disease ontology annotations
Description: A primary ciliary dyskinesia that is characterized by outer and inner dynein arm absence, chronic otitis media, sinusitis, recurrent pneumonia and variable occurrence of situs inversus and has material basis in homozygous mutation in the KTU gene on chromosome 14q21.
Identifier: DOID:0110612
Synonyms: CILD10; DNAAF2-RELATED CONDITION; primary ciliary dyskinesia 10, with or without situs inversus
Parent terms: is a primary ciliary dyskinesia
Evidence codes: ISO sequence orthology; ISS sequence or structural similarity

Genes annotated directly (1):
- Dnaaf2 (dynein, axonemal, assembly factor 2): ISO from CTD; ISO from OMIM; ISO from ClinVar PMID:19052621; 1 more
